GO term: positive regulation of steroid biosynthetic process
Species: Macaca mulatta
Database: Gene Ontology annotations
Description: Any process that increases the frequency, rate or extent of the chemical reactions and pathways resulting in the formation of steroids, compounds with a 1,2,cyclopentanoperhydrophenanthrene nucleus.
Identifier: GO:0010893
Parent terms: is a positive regulation of steroid metabolic process; is a positive regulation of lipid biosynthetic process; is a regulation of steroid biosynthetic process
Regulates: positively regulates steroid biosynthetic process
Child terms with annotated genes: positive regulation of vitamin D biosynthetic process (2); positive regulation of bile acid biosynthetic process (3); positive regulation of steroid hormone biosynthetic process (2); positive regulation of sterol biosynthetic process (10)
Aspect: biological process
Evidence codes: IEA electronic annotation; ISS sequence or structural similarity

Genes annotated directly (2):
- CGA (glycoprotein hormones, alpha polypeptide): involved in, ISS
- FSHB (follicle stimulating hormone subunit beta): involved in, IEA

Further genes annotated to more specific terms (17):
ABCG1, ABCG4, BMP6, FGF1, GNAI1, IFNG, MAPK1, NR1D1, PAQR3, PRKACA, SCAP, SREBF1, SREBF2, STAR, STARD4, TNF, WNT4
